Organism: Homo sapiens
Source: Enrichr library GeneSigDB
Set type: gene signatures transcribed from tables of published papers
Resource: https://pubmed.ncbi.nlm.nih.gov/22110038/

Genes (10):
H2BP2 DHRS4 FUCA1 GLRX2 DHRS3 ANP32B MT1 CLU CTPS1 DHRS7

Set: 17935615-Table1
Study: PMID:17935615
